Organism: Homo sapiens
Source: miEAA, miRWalk GO mature

microRNAs (30):
hsa-miR-181b-5p, hsa-miR-181a-5p, hsa-miR-542-3p, hsa-miR-155-5p, hsa-miR-181d-5p, hsa-miR-200b-3p, hsa-miR-335-5p, hsa-miR-625-5p, hsa-miR-320a-3p, hsa-miR-99a-5p, hsa-miR-505-5p, hsa-miR-744-5p, hsa-miR-484, hsa-miR-877-3p, hsa-miR-26b-5p, hsa-miR-204-5p, hsa-miR-33a-5p, hsa-miR-200a-3p, hsa-miR-141-3p, hsa-miR-21-5p, hsa-miR-93-5p, hsa-miR-193b-3p, hsa-miR-200c-3p, hsa-miR-181c-5p, hsa-miR-32-5p,
hsa-miR-92a-3p, hsa-miR-222-3p, hsa-miR-9-5p, hsa-miR-145-5p, hsa-miR-429

microRNA set: GO0045197 establishment or maintenance of epithelial cell apical basal polarity
